PAX5 GM12878 HG19
Homo sapiens, ChEA3, ENCODE ChIP-seq library

Content: genes bound by the factor in one ENCODE ChIP-seq experiment

Putative targets (2074):
SWI5, PTTG1IP, ADPRS, DSTYK, MIR658, ELOC, AKAP17A, SLC3A2, TUFM, KDM5A, TNFRSF17, SUMF2, MRPL40, RHOV, MIEN1, POLR2J, ABAT, EHD1, ZNF543, ETFA, ZNF37A, IQCC, CNOT7, ZNF354B, SACK1D,
RPS6KB1, CLN5, ATP5F1E, NSMCE1, VPS4B, RPS9, DNAJC27, HSD17B7, DDX50, MKKS, LINC00891, PGGT1B, ADCK5, WASHC2C, RANBP6, ARSG, MRPS15, PIGW, LYPLAL1, MIR4522, GEMIN5, SLC30A5, PUM3, ABRAXAS2, MIPEP,
HACL1, TCTA, TFRC, E2F3, CEP44, CES4A, PMFBP1, UBALD1, ITGB1BP1, HSPA13, MOB3A, GPER1, HSF2BP, DNAJC17, MND1, TNPO2, MRPL23, HCFC2, CAPNS1, LSM7, FAM185A, SRSF11, RPS10, PKMYT1, PPP2R1A,
METTL25B, TATDN1, VDAC3, DYNLT2B, POLL, LYSMD4, HAX1, RPGR, NSL1, VTRNA1-3, PPP3CB, DAPP1, PSMD7, POLR1F, SDHB, PMM2, DPAGT1, ZNF767P, MNAT1, UBE2J2, SEPTIN10, ALDOC, MCRS1, RPS27, RHOT2,
MRPL44, FSD1L, ZNF271P, USP4, CWF19L1, DHRS13, SH3GLB1, SUB1, TFAP4, CCDC90B, INTS8, HNRNPH1, SLC35A3, WASHC5, XRCC5, RPS19BP1, MRPS2, FBXO7, RHOH, HSPE1-MOB4, SRGAP2B, ATM, H1-10-AS1, ZNF230, EIF3K,
UROS, GOLGA1, RRP15, EIF3D, TRAPPC8, VAC14, SRRM3, TM7SF3, TSC22D4, MED18, SCRN2, ZNF37BP, TMEM135, PHF14, BCAS4, ZNF286B, RPL3, CHD6, TICAM1, IQCB1, STK10, TBP, IARS1, FLCN, MTRR,
DNAJC11, PNN, DHDDS, METTL9, AKAP8L, PPDPF, STAG3L2, ZNF785, NUF2, MGAT2, RPL10, GRAPL, GLS, SLC66A2, ITCH, N4BP3, SF3A3, LITATS1, SLC37A3, DCAF10, PEBP1, DRG2, SUPT6H, EXOSC1, GLYCTK,
MRPL20, ELMOD2, PDIA3, TMEM62, GCN1, UBE2D1, CLTA, ZFPL1, WDR27, FGF9, SAE1, OSTF1, CLK1, TUT1, GTF2H2, SLC1A4, LTA4H, TBCB, KPNA2, RPL21P28, COA4, RPL14, MYL6B, TIMM21, LACTB2,
CDCA5, IRF8, MTHFD2, TMEM43, ICAM3, TRAP1, REL-DT, PROSER1, RBBP8, FKBP1A, NIP7, NCOA3, NSUN5, HAUS3, DDX51, PACC1, EMC1, MIR1538, TRIP4, LAMP1, PPIF, DCAF17, LGALS9, CHMP1B, EDA2R,
HSBP1, DNLZ, GMFB, FANCC, TPP2, IPO13, ZNF251, FDX2, ABHD3, CYTIP, NRBP1, WBP1, APEH, HILPDA, ZNF276, RFWD3, FKBP2, PPTC7, REXO1, FBXL18, ABR, PHRF1, UBE3D, POMZP3, TUT7,
RANBP3, NFU1, EID1, IL10RA, POLR2J2, DCAF16, EXOSC3, ARL8B, NAGPA, RAD23B, H2BC10, PAIP2, MRPS35, ALG13, PHLDA1, SLC37A4, GPCPD1, TAF13, ARL6IP1, RPS23, ATRN, SSNA1, IRF1, TOMM22, ZNF786,
DUS2, INSIG1, BBX, CCDC117, STYXL1, GRPEL2, WDR59, TMCO1, SUZ12, RGS5, FAS, ATP5ME, CHMP6, DHRS7B, ATAD2, RBBP9, RPLP1, VPS33A, TIMM23, EMG1, PARS2, MED1, ACTR5, PRPF3, TTC29,
CALM1, DENND1B, POLR2J3, ADAT2, SCAMP3, VCPKMT, CSKMT, SEPTIN11, H2BC12, HERC5, COA5, NDUFB6, ARHGEF18, ARMC5, DIP2A, WASH7P, OPA1, GTF2F1, SARAF, GPAM, NUFIP2, ZNF44, KIF18A, HMOX2, FASTKD2,
ZNF846, CRLF3, LDHA, OGDH, HSPA9, POLG, USP38, ANK2, HAGH, SPSB2, EDEM2, NUP93, PCK2, NAA20, IFT56, DNAJC4, HIBADH, UGGT1, PAPOLG, NPHP3-AS1, FAM131A, YOD1, CARF, EID2, DPP9,
DFFB, PSIP1, ALG5, CTR9, RNF141, TMEM185B, FASTKD4, RWDD3, LRRC8B, FDPS, ERI1, RPL29, EMC3, CCNB1, RNF166, ZNF668, GLB1, HAUS8, LONP2, MCCC2, POLD1, PURA, SKA3, EMD, UTP23,
ZNF408, ABHD13, SLTM, SFI1, ZFAND2A, ZSCAN23, CRTC2, NFX1, ATPAF1, RERG, ZNF180, PYGO2, CDKL3, TTC4, RNU6ATAC, SHPRH, RPL24, MLLT11, FIBP, EXOC1, GXYLT1, WDR89, CEP295, GPS2, LXN,
GSTCD, PXMP4, GOLGA6L9, RB1, TUBGCP6, THOC1, MIR484, ELAC2, LGALS9C, PDE4A, CT45A2, FASTK, MRPL12, ZNF221, MFSD1, NCBP2, TGS1, CEP43, ALG10B, RAD1, FBXO15, RPL13AP5, CALM2, NF2, EIF3CL,
MCAT, HMGCS1, GOLGA6L5P, RAB5A, ZNF468, KLF12, KLHDC2, TIMCC, TAF5, ING5, CCDC85C, UCKL1, BTBD1, PDXDC2P, MCM4, SNRPD1, ANKZF1, GNGT2, FYCO1, DERL3, PCM1, DTX2, NUCKS1, GUK1, ANKS1A,
ZNF501, ZBTB4, WDR4, HERPUD2, DENND4A, ZNF692, RPS19, CCDC88B, UQCRH, DIDO1, IDUA, SPAG5, NIBAN3, RPS29, TNKS2, LCLAT1, HNRNPUL1, RILPL2, FAM66D, LRRC58, ANKRD12, ATP1B3, ATP6V1F, ZNF431, PARK7,
ACKR3, H1-10, CCL3L3, PTPN13, INTS6L, ANKRD40, TANGO6, AFF1, ZCCHC7, SNAR-B1, EIF1AX, MRPL32, MLX, ZSWIM1, IGFLR1, TMEM101, NDUFAF1, CPEB3, VTRNA1-1, MOGS, SLC25A36, STK26, MDH1B, LINC00494, CCZ1,
LTC4S, HIC1, MRPL35, RPS15, MIR4519, MTERF4, CLEC2D, PPP1R15B, FANCD2, MRPS24, NME1-NME2, PITRM1, CENPU, MPI, CCDC87, AP1S2, PSMA3-AS1, RRN3, NDOR1, CNBP, AKR1B15, MIEF1, SYPL1, KDM1A, TEX10,
RFC1, MRPL50, GEMIN4, SNHG5, GOT1, MTIF2, TMEM42, LYSMD1, ZNF304, ZSWIM7, ZNF441, CTNNB1, CCDC144BP, OVCA2, KRI1, DDHD1, ECI1, GTF3C3, CD244, COCH, RIF1, DNM1L, ATP6V1G1, BORCS5, ABT1,
BCKDK, ZMPSTE24, NCAPD3, MMACHC, EDC4, UCHL5, PET117, SGCE, ERLIN2, NCDN, CLTC, NRG2, CALCOCO1, HIRIP3, XYLB, AQR, THRAP3, NDUFS3, HAUS5, KIF20B, METTL15, ZNF132, BMS1P4, ZC3HAV1L, PEX3,
THYN1, CENPW, SLC25A3, TMEM167B, BATF, ARPP19, LARS1, ALAD, NME1, SPG11, EIF3M, ZNF546, NDST2, DSN1, RFESD, IKZF5, MUL1, CCNA2, EIF2B4, DVL2, MIMS1, CEBPG, ILK, PARN, LIPT1,
F8A2, ZNF674, VPS53, SPPL2B, HMGCL, SYAP1, HLA-DRB5, BOD1L1, YAE1, BLM, RALBP1, LMBRD2, THUMPD1, FARSA, TOMM5, VPS72, RRP8, RPS26, STARD3NL, CDC37L1, NAF1, MIOS, SART1, CNOT4, SC5D,
PFN1, ZNF593, ASB1, EYA3, WDR19, TRIM37, SEC23IP, PRELID2, H3-3B, UBE2F, TRMT44, AFG2B, ZNF791, GINS3, MARCHF8, TMED7, HAT1, RGL2, HEATR5A, AP4B1, CRBN, MIR3928, PTER, H4C8, ATP5MK,
GADD45B, FGF7P6, AP1B1, ADAT1, ZNF419, TRAPPC12, GMPR, SMYD4, SGO1, NOL10, GTF2H2C_2, SIRT6, DMAP1, PRMT9, FAM149B1, IMPDH2, TMSB4X, IMMP2L, CCL3L1, ATG4B, ACTN4, MAP2K7, LMCD1, UROD, MCM2,
ASNSD1, FAHD1, SYS1-DBNDD2, GTF2H2C, MYCBP, BUB1B, MIR4521, PLEKHM3, USP30, EXD2, FTH1, HSD17B7P2, SRSF4, ATP6V0E1, ZNF564, BDNF-AS, KDM3B, KRAS, EIF3E, MRPL15, KLHDC4, NOL7, STX18-AS1, ACO1, SEPTIN7P9,
QTGAL, N4BP2L1, ACTR2, EID2B, NAPB, SMAD5, TKFC, SLC50A1, DDX19A, TOR1B, NOCT, PSMD13, MAD2L1, AASDH, VMP1, RTN3, SPRYD7, PRC1, MTHFR, AP1AR, PEX10, SNHG12, UQCRQ, XPO1, NSMCE3,
DCAF6, VPS37C, ZBTB25, GTF3C6, POLR3B, HSPA4, FAM66E, NAA16, TAX1BP3, MDN1, SHMT1, OAT, MIR4741, BPGM, MRPL28, CCDC28A, POLE, XTBD1, RELT, EIF4E2, MRPL39, CCDC144NL, VAMP4, DDX23, ELK3,
RPL36, SAP30, ZNF235, ZBED5, IFT70B, ZNF517, SPECC1, ANKS6, MRPS9, GLE1, APOBEC3F, PRPF6, CIAO3, MECR, GPX4, AMN1, PAQR3, RLF, ABLIM3, MARCHF5, CD22, YAF2, ZBTB40, NCAPG2, GPHRB,
NHP2, CTU1, GLI4, ANP32E, SMARCD2, CDK5RAP1, VPS36, F8A1, CNNM2, DBI, TRAPPC2, EIF1AD, CLASRP, WDR1, FBXO46, BRD3OS, ENTPD5, TAFAZZIN, SLC25A20, BCL3, ADH5, GM2A, KIAA1143, COPS2, PLPBP,
RNF122, DCLRE1C, CCDC74B, UBE2W, SPN, MOB1B, TUBBP5, RAD51D, CDC37, SLC75A1, EIF6, KRTCAP2, RMDN1, JAK3, ARFGAP1, REL, ZFAND5, PARP8, NXF1, GCA, ABHD4, VPS8, CHAC2, PSMG3, GYS1,
GOLGA6L10, STIL, PRORSD1P, ARV1, SHF, ATF6, TLN1, RRM2B, TYW2, COMMD2, PRPF40B, PABPC1L, LSM4, PARP1, CDV3, MIB2, DIS3L2, SLC25A33, TAMM41, CD70, AFF3, ALDH5A1, GNS, FAM8A1, KCTD5,
CTSC, CDC20, PKD2L2, IFRD2, GOPC, NME6, SDHAF2, NUP107, BFAR, BCL2L1, NUP214, CCL3, GCC2, NOC4L, GPX1, PPM1D, LY86, RPIA, SENP5, CT45A3, CYB5A, E2F8, SURF6, ING1, RUFY4,
CALR3, CUEDC1, PRR14L, IPPK, EXOSC6, UFL1, PIP5K1A, KRR1, CYBA, ZNF696, CEP95, IL21R, RPL26, JMJD4, TMEM205, POMT1, SEC61A1, FIGNL1, ZBTB1, SNAPC5, SPTLC1, IQCE, KCTD3, BCDIN3D, DDX24,
CT45A1, ASPSCR1, OAS1, COPS4, DPH7, DTWD1, AFF4, RNF6, ZNF148, ATP6AP1, CCDC57, FAM20B, TPD52L2, CACYBP, CHIC2, HPD, COLGALT1, FMNL3, VPS28, SERBP1, GIGYF2, BTD, GGCX, SYP, SLC35H1,
MRPS14, PARG, ZNF23, RGS16, NAXD, CCAR1, POMP, RCE1, POLK, GHITM, LATS2, ATAD5, ARF3, GIN1, NANP, BANK1, PHAX, KLHL12, TM2D2, TSLIG3C, LRRC61, GRAMD1C, SNRPE, GNPTG, PMPCB,
RNF43, STAT1, MRPS25, VASP, SRSF3, MIR4515, SRGN, PRDM4, ZNHIT2, RRAGA, ZDHHC17, SPATA4, ATP5MF, NHLRC1, NOA1, ZNF367, PSPH, ADPGK, TOMM20L, RNF19A, SNX1, PPP1R8, PEX6, BRD9, STXBP4,
RMI2, LACTB, DNMT3A, ARPC3, COX16, GRPR, NDUFB5, TFIP11, ZSCAN9, CCDC88A, HSCB, POP7, TOR1AIP2, TOP2A, HAUS6, ATPAF2, MRPL38, MIR941-3, AK2, AHI1, SGTA, PARP10, ALKBH4, FAM151B, AKIRIN2,
COMMD1, KSR1, PLA2G15, SHARPIN, ZNF268, ZNF211, MAX, CGB2, USP2, EPHA3, SNX14, CKS1B, SEC22B, FOXN3, LINC00471, DNAJC1, MTF2, STEAP1B, SPCS2, PRKX, EPN2, ZNF563, EPSTI1, FBXW9, LRRC27,
SNAPIN, DCTN5, CYB561D1, DDIT4, EXOC2, RPLP0, MIR941-2, PPIH, HSDL2, ZNF862, TMEM120A, ZNF701, ASF1A, WFDC3, TACO1, KBTBD4, SDHAP1, FAM43A, NSUN5P2, PGM2, RPL18A, NSMCE4A, RPS20, UBE4A, TPK1,
ISOC2, TTPAL, GARRE1, GEMIN7, MRPL10, ITGAL, BBS1, NCK1, MBTPS2, SERP1, NUP133, MAT2A, SRSF2, RWDD2A, ST8SIA4, FAM76B, CCDC74A, LRRC46, PARL, CLK2, TUBGCP4, COX6B1, GSTM4, USPL1, TNFSF9,
CCND3, NRF1, ATIC, SDC1, IRAG1-AS1, SLC35E3, PLS1, LY9, IKBKB, KLHL8, SPRY4, FGF22, VPS37A, NOL12, GUCY1B1, THAP1, ALDH1B1, FAM162A, PPP1R3E, ANGEL1, U2AF1, SF3B5, RSRC1, MZB1, EIF2D,
RPL21, PRKAB1, ALKBH2, SRSF10, STX18, PLEKHA1, CHMP2A, CREB3, SAAL1, SELENOS, CAMKMT, TPST1, DENND1A, TBC1D17, USO1, LRRC40, DMTF1, RFT1, GNA13, CCDC191, IFT52, NGLY1, CRYBB2P1, DHX58, EGR1,
SNX19, NIPSNAP3A, RPL38, TEKT4P2, PSMD6, MEIS2, CELF1, REXO1L1P, MAP3K14, MIR1324, R3HCC1, TNFRSF13C, RNF26, DOCK8, DARS2, ACSL3, DHX33, PTCD1, STAG3L3, FIG4, PREPL, CCDC121, SDHA, PPCDC, NDUFB9,
CENPE, TOR1A, CHD2, HPS4, NDUFA10, NOP2, DOP1A, ANO8, KPNB1, NOSIP, CPLX1, ICE2, ORC5, MRPL21, COX5A, PFAS, PPM1G, STAG3L1, SMG8, SUGT1P3, PKIG, LOH12CR2, HERPUD1, NDUFB7, MIR4674,
RNF5P1, MED9, DCBLD2, PRKAB2, WASHC2A, PSMG3-AS1, COG7, ZNF182, KCTD18, PPP1R15A, PLEKHM1P1, OAZ1, DBF4, AARS2, MORC2-AS1, MPC1, ULK4, APRT, STK4, PCIF1, DCP1A, CLNS1A, DNAJA1, RPS7, USP39,
MTCH2, SGSM3, AKR1B1, PAFAH1B2, SLCO4A1, LETM1, APBB3, VPS37D, FKBP1A-SDCBP2, NDUFAB1, PAFAH2, CCDC13, PAM, FNDC3A, PRPF4, REEP4, EIF4A3, MSTO1, JRK, IDH3B, PABPC4, JUNB, INTS12, BTF3, PMS2,
HPS3, STIP1, TUBGCP5, MRPS12, MRPS34, CCDC137, MED11, CREBZF, NR2C1, CCDC22, KAT2A, IFT46, CDC25B, KAT6B, RNF216P1, TRIP13, POLR2J4, TNFAIP1, PIP4K2B, SMURF2, GLOD4, VAV1, HIF1A, RPS10-NUDT3, FLYWCH1,
BIRC3, CNST, GUSBP11, GANAB, WDR70, SIK1, MIR1539, PDCD6IP, BAG5, CEP104, KANSL3, TSLIG3B, ECD, TRMT6, SOCS5, NOC2L, PDF, AGPS, OSGIN1, RRP1B, CC2D1A, FAF1, RPL13, SNX5, DDI2,
MIR564, CHUK, ZNF574, JUND, RAD50, TM9SF3, ESCO1, H2AZ1, UBR2, SPHK2, ZSCAN30, PITPNA, RGPD5, ABHD5, ZNF583, TXNRD1, WAPL, SLC46A1, MTHFD1, EFCAB7, MRPS31, NOLC1, AARSD1, TOR2A, LRRK2,
DCP1B, EIF3J, NEURL3, UBE2F-SCLY, AUP1, NOP14, HSF2, TSPYL2, SERINC3, MZT2B, SCO2, CCDC86, ZNF337, TTLL4, KARS1, CASTOR3P, WDR31, YTHDC2, SLC35A2, AKAP10, C1D, TIMM8B, POLR2D, OTUD6B, HADHA,
RAD54L, ATG16L1, HGH1, SNHG11, FRA10AC1, KHDC4, LRIF1, TMED7-TICAM2, IPO7, VMA12, ARRDC2, IL2RB, MIR3175, NBPF11, TXNDC11, KHDRBS1, NEURL2, PLEKHA8, WDR53, TRPC4AP, PHB2, CPSF1, PCYT1A, POLDIP2, POLR2C,
RRP1, CIB1, KLHL7, METTL18, VPS37B, HEATR1, ECHS1, RNF7, RPL10A, NT5C, MIS18A, WTAP, NPLOC4, WDFY1, CEP83, SNAPC3, POLG2, RIPOR2, CHD9, CLEC17A, UGP2, BNIP3, TAB1, RBM39, ZNF28,
IDH3A, PI4K2B, PTAR1, STX5, MNS1, TIPIN, AMZ2, NUP188, SP100, RPS16, INPP5B, OXSM, TUBGCP3, SPRY1, NDUFB10, PDCL3, YTHDC1, TIGD7, INO80B-WBP1, KPNA1, RHBDD1, EEF1A1, ZNF169, TERF1, MDP1,
TRMT10B, MRTO4, TBC1D3P1-DHX40P1, MOB1A, TRIM25, DDTL, COMMD4, CCT7, ATP6V0A1, S100A2, ZNF266, OTUD7B, POLE4, B3GLCT, ZNF658, DMAC2, PRKN, GLCCI1, ZNF500, DDX21, KLC1, FAM66A, IFNGR1, MYO18A, RAB6A,
ERO1B, CEP70, SYCE2, WASHC4, HSD17B12, CAPN1, AAMP, NDUFA7, NAT10, KBTBD6, ANKRD16, GOSR1, DPCD, OGA, DSTN, DDIT3, RNF139, NIF3L1, ACSF3, ZNF7, LSG1, ZSCAN20, CCAR2, WSB1, RNF216,
NUDCD3, PRPSAP1, MRPS27, ATL2, DNTTIP1, HNRNPA1L2, PPIP5K1, HIVEP2, SNHG8, SKAP1, H2AC17, CPEB2, MKNK1, KIAA0825, LSS, MS4A7, NBPF9, SDR39U1, SNHG20, UBE2L3, PEX14, CDC25C, AP3B1, FAM86C1P, ZNF397,
NOMO2, CSTF1, PSMB6, GNB1, DPY19L2, CMTR2, TDRD3, N4BP2, DENND6B, RPL8, QPCTL, VAPB, TAF12, TMEM68, PAN3-AS1, DDX55, SRRM2, ZNF549, ZNF559-ZNF177, TTC17, AK9, CEP57L1, POC5, SNORA57, GUSBP2,
SUPT7L, PPP2CA, SEMA7A, MRPL3, PTRH2, DET1, NSMF, DPH3, CD19, CDC42SE1, SUMO2, LAMTOR2, CENPL, SURF4, NABP2, ITPR1, CD55, DNAJB9, HCFC1, HSPE1, HM13, PPP6C, DNMBP, BIRC5, NPRL3,
GATC, MIS18BP1, PRUNE1, KDELR2, MRPL19, SEMA6A, ODC1, ZDHHC5, EXD3, SPRYD4, CRACR2A, GPALPP1, LRP10, GTPBP4, ESF1, USP3, HDDC3, RAC2, TATDN3, PDCD11, PKNOX1, MRPL30, UBE2V2, DENND5A, SREBF2,
NDUFB8, MAD1L1, MIR423, CEP135, DNAJC2, TSPYL4, CCT8, EIF2B1, CD28, EP400, BTG2, TRAF6, RPTOR, TOMM20, USP12, DHX35, SCAF11, ARHGAP11A, RBM45, GNB1L, ZNF511, ARHGAP10, OMA1, GPATCH3, GOLPH3,
ZC3H11A, GTF2H1, FASTKD3, RBBP5, PDS5A, LTN1, EIF3L, YDJC, TOMM6, NIFK, WASH5P, DDX20, LINC00240, GNPDA2, ANAPC13, RNF11, CD86, SLC26A6, FANK1, ANKMY2, GABPB2, IL4I1, CDC42, ANKFY1, RNASE6,
STRADB, TNFRSF1B, IER3, PWP1, ERLIN1, METAP2, PGAM5, BUD23, IDI1, TRMT1, PRKDC, CCDC97, INPP5D, TIMMDC1, SLC30A6, TRIT1, HAR1B, LUC7L2, MAGOHB, POLR2G, RPRD1A, CEP68, PTPN1, MAK16, CCT3,
POFUT3, CUEDC2, ABHD10, DHODH, RBM23, SLC60A2, SRSF5, LYSMD3, CFAP70, CYP51A1, FAM66C, NR1H2, TMEM18, NDUFB1, CCDC150, THSD1P1, WDR24, CCDC43, UQCRFS1, BIVM, CYFIP2, LINC00115, PUDP, ST6GALNAC6, SETDB2,
WARS1, DFFA, MINDY1, APC, LARS2, FBXW8, DZIP3, SMIM11, CFAP53, NPM1, EIF3G, ZNF519, FAM114A2, MTRF1, FBXL6, KIF15, LNPK, GOLGA4, NECAP2, NDC80, HUS1, ZNF225, MAPKAP1, PBK, RPP14,
ANKRD54, MRPL24, ZNF548, GTF2H2B, TSEN15, FBXO4, SEC13, UBE2B, ZNF586, NUP58, DGUOK, GRAP, ACOX3, RBL2, ZNF75A, PPP1CC, RCC1L, POGLUT2, MIR4453HG, MCOLN2, CCT4, TFCP2, UQCRC1, SPATA17, TMEM198B,
MCEE, ZSCAN12, LINC00265, MIR4322, PFN4, REV3L, RPN1, KIAA1191, ZUP1, APOBEC3G, SDCBP, WDR18, VIRMA, MANBAL, AFG2A, CDK11A, MCOLN1, SAR1B, IL2RG, SNRNP200, RAB18, IFT22, SPATA2L, ULK3, RNF8,
ADCK1, RPS15A, TRNAU1AP, ELP2, H2BC14, TAF1D, MRPL55, IBTK, PTPDC1, ZNF136, SLC35B4, STK17A, STK38L, TMEM203, NIPA1, TMEM138, RGS1, CDK2AP2, SAT1, MATCAP2, ATP5F1B, LRRC14, DCAKD, CTBP1, PDRG1,
ZKSCAN1, MIR4710, G3BP2, GUSBP1, TUBB4A, CHCHD1, MICOS10, RUNDC1, SEC14L1, TNFRSF10B, YIPF1, COX11, MCRIP1, ATG5, MYSM1, ERLEC1, SNAR-B2, ID1, TM2D3, TVP23B, SRRD, SLC25A4, STEAP1, LETM2, RRM1,
RPL11, ALG14, P4HA1, PIGX, COPS3, CYP4V2, DSCC1, CCDC126, LIG4, XRRA1, DGAT1, ANTKMT, RBBP7, ZBTB10, HARS1, RPL28, NFKB1, GLRX3, KCTD21, GLIPR1L2, PYCR2, TPTE2P1, NAMPT, EIF4EBP3, MALT1,
HNRNPF, CDK4, TBC1D13, CCDC102B, JPX, DIP2B, RSBN1, PI4KAP2, MTFR2, CLEC16A, RPL31, SELENOK, AP2A2, MAGOH, TMEM277P, HSD17B10, RWDD4, RNF185, BIN2, TRUB1, SGF29, SMIM26, RPL37, MXI1, NPY,
FBXW2, ZNF740, ZNF530, INO80B, CDK11B, TMEM53, CIAO2A, DHX34, ZDHHC4, RFXANK, EIF5, ATF1, RBM25, TXNRD2, TRIAP1, MBTPS1, ANAPC2, MTHFD2L, TPI1, PPIB, ADSL, CDK5RAP2, RAD51C, PSD4, ANKRD20A5P,
PSMD9, TRIM52, EPHX2, RBPJ, TBC1D12, FAM110A, CD79B, MFAP3, PRPF8, WDR73, DPH1, ZNF594, HELQ, TARS1, ADAM8, ZNF805, SEC23B, FCER2, SNU13, TCTN1, PMAIP1, NGRN, TMEM184B, SELPLG, CSGALNACT2,
ARFRP1, MPHOSPH10, F8A3, ACTB, NSMCE2, TEX264, GRPEL1, SELENOF, PXT1, SYMPK, COMMD9, FLVCR1-DT, STOML1, SAMM50, LRWD1, SRF, UTP6, JUN, RPL22, COPS7B, SPCS3, TMEM106C, TFB1M, NUFIP1, CDC73,
SSBP2, METTL4, MARCHF7, ZNF280D, MRPL45, MACC1, SLC25A11, ACAP2, TMEM141, HASPIN, PIGG, CT45A5, MIR1181, TARDBP, GOLT1A, RPL13A, TSFM, SLC52A2, FBXO31, WRAP53, CXCR3, VTA1, WDR45, ZC3H12A, PRPF18,
EBI3, HYCC1, SRFBP1, CCZ1B, TRMT2A, NARS2, ZMYM5, ZNF273, SAFB2, PPA2, LHPP, EEF2, LAMTOR1, FBXW5, H4C1, PLEKHF2, MIR3188, NCSTN, ECE2, SNRPB, SYCE3, SLIRP, ARHGAP30, DPM3, ZFP3,
MIR3191, NDUFA12, SLC35F5, RRS1, UQCRC2, PUF60, DCUN1D5, MAEA, RPS8, DNAJC9, MTDH, E4F1, ZNF3, CDC26, SMG5, MCM6, ICAM2, MRM3, SLC1A1, PDXK, TRMT112, TYW3, RNF31, PDCD10, RAMAC,
MORF4L1, ZBTB17, ZNF789, SLC25A16, TPRKB, P2RY11, ZNF224, EMC9, SELENOW, FBXO34, SRP19, NUDT16, FAM234A, SAR1A, IPO4, G3BP1, NOMO1, PTTG1, ZBTB5, DPY19L4, BNIP2, SSBP1, ATP5F1D, WRNIP1, SPTAN1,
DDB1, IQCH, CSNK1G2, UBA2, GOT2, CHEK2, SLC38A6, OPA3, RABL2B, BBS10, DDX46, RBM34, ACD, CEP131, FANCL, RSAD1, SLC30A9, FUS, MMS22L, AMZ2P1, DPY19L2P2, ACP2, TMEM126B, PALB2, RPL23AP7,
EXOG, NFKBIA, PRPF39, ATAD3B, TMEM33, B2M, NFKB2, ERICH1, CSPP1, ZNF16, SCO1, TAGLN2, BDH2, SYNRG, PYCR3, SDHAP2, ZNF845, CPSF2, RBM18, ERP44, WDR43, RAD9B, THUMPD3, PTPN22, ZSCAN31,
ATL3, RNF138, SNHG7, CTU2, TTC23L, ATP5MF-PTCD1, RPS3, ABCA5, RNU12, PIGB, HADHB, MRPL51, CDC50A, ZNF890P, CLK4, IGHMBP2, CILK1, MDH2, MITD1, LTO1, CD69, TMEM179B, HTT-AS, ANGPTL6
